Organism: Homo sapiens
Source: Human Protein Atlas

Genes (400):
- ZDHHC9: (cell type enhanced, 106.4 nCPM)
- CRIP1: (cell type enhanced, 641.2 nCPM)
- MUC1: (cell type enhanced, 102.3 nCPM)
- CDR2L: (cell type enhanced, 49.6 nCPM)
- PRKCG: (cell type enhanced, 59.2 nCPM)
- NXNL2: (cell type enhanced, 23.9 nCPM)
- MYO5B: (cell type enhanced, 340.2 nCPM)
- LRRC8E (leucine rich repeat containing 8 VRAC subunit E): (cell type enhanced, 16.4 nCPM)
- CAPN6: (cell type enhanced, 60.3 nCPM)
- NDEL1: (cell type enhanced, 453.8 nCPM)
- SLC30A1: (cell type enhanced, 77.1 nCPM)
- TLR5: (cell type enhanced, 47.7 nCPM)
- DACT2: (cell type enhanced, 26.6 nCPM)
- LIPG: (cell type enhanced, 118.8 nCPM)
- SULT1E1: (cell type enhanced, 44.6 nCPM)
- SLC10A6: (cell type enhanced, 43.8 nCPM)
- ZFP92: (cell type enhanced, 8.2 nCPM)
- TES (testin LIM domain protein): (cell type enhanced, 439.3 nCPM)
- ARID3B: (cell type enhanced, 125.9 nCPM)
- KLF10: (cell type enhanced, 266.7 nCPM)
- SEMA3B: (cell type enhanced, 137.6 nCPM)
- TNFRSF10A: (cell type enhanced, 50.9 nCPM)
- ZC3HAV1: (cell type enhanced, 738.9 nCPM)
- ITGB8: (cell type enhanced, 1866.7 nCPM)
- SGPP2: (cell type enhanced, 423.0 nCPM)
- MT1E: (cell type enhanced, 2689.4 nCPM)
- CELSR1: (cell type enhanced, 130.5 nCPM)
- CKAP2L: (cell type enhanced, 26.1 nCPM)
- SERPINA5: (cell type enhanced, 31.9 nCPM)
- POC1B-GALNT4: (cell type enhanced, 1.3 nCPM)
- KLF5: (cell type enhanced, 900.8 nCPM)
- UBE2D2: (cell type enhanced, 1480.9 nCPM)
- TAF8: (cell type enhanced, 257.0 nCPM)
- IL19: (cell type enhanced, 23.7 nCPM)
- DUOXA1: (cell type enhanced, 74.8 nCPM)
- MT2A: (cell type enhanced, 7283.1 nCPM)
- FRAT2: (cell type enhanced, 64.0 nCPM)
- IL17REL: (cell type enhanced, 22.9 nCPM)
- RHPN2: (cell type enhanced, 391.3 nCPM)
- ATP13A3: (cell type enhanced, 589.5 nCPM)
- HRH1: (cell type enhanced, 139.3 nCPM)
- NFKBID: (cell type enhanced, 112.1 nCPM)
- C6orf141 (chromosome 6 open reading frame 141): (cell type enhanced, 51.3 nCPM)
- COL1A2: (cell type enhanced, 476.4 nCPM)
- NOD2: (cell type enhanced, 22.8 nCPM)
- IFIT2: (cell type enhanced, 170.9 nCPM)
- OSBPL3: (cell type enhanced, 309.4 nCPM)
- TRAF3IP3: (cell type enhanced, 142.2 nCPM)
- CRYBA1: (cell type enhanced, 3.1 nCPM)
- CDH16: (cell type enhanced, 91.2 nCPM)
- ST14: (cell type enhanced, 312.6 nCPM)
- PMAIP1: (cell type enhanced, 492.5 nCPM)
- MSX2: (cell type enhanced, 75.1 nCPM)
- ALCAM: (cell type enhanced, 1651.0 nCPM)
- WLS: (cell type enhanced, 551.5 nCPM)
- HSD11B1: (group enriched, 324.6 nCPM)
- USP53: (cell type enhanced, 991.5 nCPM)
- CDSN: (cell type enhanced, 2.7 nCPM)
- ATP11A: (cell type enhanced, 1206.9 nCPM)
- ENSG00000288520: (cell type enhanced, 61.4 nCPM)
- EPHA2: (cell type enhanced, 221.0 nCPM)
- TNFAIP3: (cell type enhanced, 1914.6 nCPM)
- CLDN10: (cell type enhanced, 244.3 nCPM)
- ENSG00000289700: (cell type enhanced, 45.9 nCPM)
- RIPK4: (cell type enhanced, 282.3 nCPM)
- LGR5: (group enriched, 280.2 nCPM)
- NPR1: (cell type enhanced, 29.3 nCPM)
- GDA (guanine deaminase): (group enriched, 2092.8 nCPM)
- GATA2: (cell type enhanced, 206.9 nCPM)
- MT1HL1: (cell type enhanced, 3.5 nCPM)
- TMSB10: (cell type enhanced, 8087.5 nCPM)
- TRIM25: (cell type enhanced, 259.6 nCPM)
- MAFF: (cell type enhanced, 687.6 nCPM)
- ADRA2B (adrenoceptor alpha 2B): (cell type enhanced, 8.8 nCPM)
- SLFN12: (cell type enhanced, 24.1 nCPM)
- CLDN4: (cell type enhanced, 1852.0 nCPM)
- OVOL1: (cell type enhanced, 162.7 nCPM)
- TAS1R1: (cell type enhanced, 30.6 nCPM)
- OSBPL10 (oxysterol binding protein like 10): (cell type enhanced, 484.3 nCPM)
- COL18A1 (collagen type XVIII alpha 1 chain): (cell type enhanced, 345.1 nCPM)
- LIF: (cell type enhanced, 286.7 nCPM)
- ID2: (cell type enhanced, 853.7 nCPM)
- ENSG00000267748: (cell type enhanced, 19.2 nCPM)
- ENSG00000249141: (cell type enhanced, 14.7 nCPM)
- CNDP2: (cell type enhanced, 437.9 nCPM)
- IDO1: (cell type enhanced, 314.5 nCPM)
- PAPSS1: (cell type enhanced, 388.1 nCPM)
- ACKR3: (cell type enhanced, 59.0 nCPM)
- MET: (cell type enhanced, 524.5 nCPM)
- C2CD4B: (cell type enhanced, 76.9 nCPM)
- ADGRA2: (cell type enhanced, 83.1 nCPM)
- PLLP: (cell type enhanced, 214.5 nCPM)
- SESTD1: (cell type enhanced, 756.5 nCPM)
- TBCD: (cell type enhanced, 196.6 nCPM)
- IGF2BP2: (cell type enhanced, 1276.8 nCPM)
- HMGCR: (cell type enhanced, 467.8 nCPM)
- REN: (cell type enhanced, 27.0 nCPM)
- SHROOM3: (cell type enhanced, 1143.7 nCPM)
- TFPI2: (cell type enhanced, 755.7 nCPM)
- FREM2 (FRAS1 related extracellular matrix 2): (cell type enhanced, 114.7 nCPM)
- AKAP8: (cell type enhanced, 187.9 nCPM)
- PPP1R15A: (cell type enhanced, 1140.2 nCPM)
- URGCP-MRPS24: (cell type enhanced, 2.6 nCPM)
- SLC39A14: (cell type enhanced, 588.4 nCPM)
- PAX2: (cell type enhanced, 543.6 nCPM)
- WEE1: (cell type enhanced, 264.0 nCPM)
- IFIT3: (cell type enhanced, 76.1 nCPM)
- FOSB: (cell type enhanced, 1976.3 nCPM)
- ARL5B: (cell type enhanced, 267.7 nCPM)
- ENSG00000260170: (cell type enhanced, 4.7 nCPM)
- MT1G (metallothionein 1G): (cell type enhanced, 16037.4 nCPM)
- RNF183: (cell type enhanced, 39.5 nCPM)
- APOL2: (cell type enhanced, 119.7 nCPM)
- UPK1B: (cell type enhanced, 122.6 nCPM)
- HGD: (cell type enhanced, 179.8 nCPM)
- DUSP2: (cell type enhanced, 263.3 nCPM)
- RASD1: (cell type enhanced, 436.1 nCPM)
- RBM44: (cell type enhanced, 37.5 nCPM)
- ENSG00000273088: (cell type enhanced, 17.9 nCPM)
- SPSB1: (cell type enhanced, 234.3 nCPM)
- MT1B: (cell type enhanced, 1.8 nCPM)
- NLGN4X: (cell type enhanced, 187.1 nCPM)
- CXCL2: (cell type enhanced, 1392.2 nCPM)
- TTLL8: (cell type enhanced, 23.6 nCPM)
- ORAI2: (cell type enhanced, 158.9 nCPM)
- PROSER2: (cell type enhanced, 83.0 nCPM)
- SGMS2: (cell type enhanced, 788.7 nCPM)
- MAB21L3: (cell type enhanced, 39.3 nCPM)
- ELOVL7: (cell type enhanced, 351.5 nCPM)
- SCGB1D4: (cell type enhanced, 483.6 nCPM)
- PTPN14: (cell type enhanced, 351.2 nCPM)
- SNX9: (cell type enhanced, 2424.3 nCPM)
- GNB1L: (cell type enhanced, 31.8 nCPM)
- HOXB6: (cell type enhanced, 3.6 nCPM)
- MT1M: (cell type enhanced, 2055.1 nCPM)
- RRAD: (cell type enhanced, 480.4 nCPM)
- PARP14: (cell type enhanced, 252.6 nCPM)
- NFKB1: (cell type enhanced, 1403.3 nCPM)
- ANKRD33B: (cell type enhanced, 351.1 nCPM)
- IL36R: (cell type enhanced, 92.6 nCPM)
- TLE1: (cell type enhanced, 576.3 nCPM)
- SIK1: (cell type enhanced, 5.9 nCPM)
- ABHD3: (cell type enhanced, 513.7 nCPM)
- TMEM139: (cell type enhanced, 27.7 nCPM)
- DLGAP1: (cell type enhanced, 903.4 nCPM)
- ELP3: (cell type enhanced, 230.8 nCPM)
- RAI2: (cell type enhanced, 120.8 nCPM)
- PISD: (cell type enhanced, 418.0 nCPM)
- ID1: (cell type enhanced, 1049.4 nCPM)
- ENSG00000286268: (cell type enhanced, 6.2 nCPM)
- RASSF10: (cell type enhanced, 10.7 nCPM)
- PCDH10: (cell type enhanced, 85.2 nCPM)
- PLEKHB2: (cell type enhanced, 303.9 nCPM)
- ASTL: (cell type enhanced, 72.1 nCPM)
- APOL1 (apolipoprotein L1): (cell type enhanced, 296.6 nCPM)
- SLC52A3: (cell type enhanced, 41.2 nCPM)
- TEAD1: (cell type enhanced, 1037.1 nCPM)
- DLX5: (group enriched, 274.1 nCPM)
- CPNE2 (copine 2): (cell type enhanced, 61.6 nCPM)
- ENSG00000285880: (cell type enhanced, 1.5 nCPM)
- ZNF816-ZNF321P: (cell type enhanced, 13.5 nCPM)
- WARS1: (cell type enhanced, 168.6 nCPM)
- ZBTB2 (zinc finger and BTB domain containing 2): (cell type enhanced, 86.6 nCPM)
- IER5L: (cell type enhanced, 137.1 nCPM)
- SEMA3G: (cell type enhanced, 8.9 nCPM)
- TM4SF1: (cell type enhanced, 1266.9 nCPM)
- B3GNT2 (UDP-GlcNAc:betaGal beta-1,3-N-acetylglucosaminyltransferase 2): (cell type enhanced, 153.6 nCPM)
- ARHGAP42: (cell type enhanced, 365.4 nCPM)
- ENSG00000251537: (cell type enhanced, 7.2 nCPM)
- MSLN: (cell type enhanced, 129.4 nCPM)
- FGF9: (cell type enhanced, 67.9 nCPM)
- HOXB7: (cell type enhanced, 85.5 nCPM)
- CITED4: (cell type enhanced, 181.4 nCPM)
- MMP26: (group enriched, 60.1 nCPM)
- ZNF888: (cell type enhanced, 31.7 nCPM)
- BRF2: (cell type enhanced, 51.0 nCPM)
- IL6: (cell type enhanced, 715.7 nCPM)
- SALL1: (cell type enhanced, 21.4 nCPM)
- FHIP1A: (cell type enhanced, 999.8 nCPM)
- RAB40B: (cell type enhanced, 124.0 nCPM)
- C1orf74: (cell type enhanced, 9.8 nCPM)
- RIPK2: (cell type enhanced, 236.2 nCPM)
- SLC7A4: (cell type enhanced, 2.8 nCPM)
- KRT31 (keratin 31): (cell type enhanced, 3.2 nCPM)
- PLK2: (cell type enhanced, 165.9 nCPM)
- MAP3K8: (cell type enhanced, 501.1 nCPM)
- CLDN22: (cell type enriched, 135.1 nCPM)
- DLX6: (cell type enhanced, 37.7 nCPM)
- UBE2H: (cell type enhanced, 1592.5 nCPM)
- TUNAR: (cell type enhanced, 39.5 nCPM)
- FOS: (cell type enhanced, 6202.5 nCPM)
- PRXL2A: (cell type enhanced, 359.7 nCPM)
- IFI27: (cell type enhanced, 602.4 nCPM)
- ZNF114: (cell type enhanced, 25.6 nCPM)
- PSAT1 (phosphoserine aminotransferase 1): (cell type enhanced, 337.1 nCPM)
- SAT1: (cell type enhanced, 5738.0 nCPM)
- SLC25A25: (cell type enhanced, 287.3 nCPM)
- SOX17: (cell type enhanced, 604.9 nCPM)
- BCAT1: (cell type enhanced, 202.8 nCPM)
- OR5AU1 (olfactory receptor family 5 subfamily AU member 1): (cell type enhanced, 5.0 nCPM)
- MT1F (metallothionein 1F): (cell type enhanced, 1589.2 nCPM)
- CTBP2: (cell type enhanced, 863.8 nCPM)
- ID4: (cell type enhanced, 327.0 nCPM)
- ARHGEF35 (Rho guanine nucleotide exchange factor 35): (cell type enhanced, 6.5 nCPM)
- STBD1 (starch binding domain 1): (cell type enhanced, 3.4 nCPM)
- SCGB2A1: (cell type enhanced, 1609.4 nCPM)
- RND3: (cell type enhanced, 472.7 nCPM)
- KCNK1: (cell type enhanced, 337.8 nCPM)
- SYNJ2: (cell type enhanced, 439.0 nCPM)
- DCDC2: (cell type enhanced, 365.8 nCPM)
- RAB11FIP1: (cell type enhanced, 1715.8 nCPM)
- NALF2: (cell type enhanced, 7.9 nCPM)
- GCNT3: (cell type enhanced, 83.6 nCPM)
- ARL4C: (cell type enhanced, 266.3 nCPM)
- SPINT3: (group enriched, 10.1 nCPM)
- CREB3L1: (cell type enhanced, 193.9 nCPM)
- PTPRM: (cell type enhanced, 1179.2 nCPM)
- ASRGL1: (cell type enhanced, 518.2 nCPM)
- TESMIN: (cell type enhanced, 48.1 nCPM)
- AKAP19 (A-kinase anchoring protein 19): (cell type enhanced, 327.4 nCPM)
- LEFTY1: (cell type enhanced, 414.3 nCPM)
- TBC1D9: (cell type enhanced, 255.9 nCPM)
- TRPM6: (cell type enhanced, 131.9 nCPM)
- CDH1 (cadherin 1): (cell type enhanced, 763.8 nCPM)
- MB21D2: (cell type enhanced, 332.1 nCPM)
- KCNG1: (cell type enhanced, 24.3 nCPM)
- CABLES1: (cell type enhanced, 366.7 nCPM)
- DMRTA1: (cell type enhanced, 17.3 nCPM)
- PLA2G10: (cell type enhanced, 44.5 nCPM)
- HAP1: (cell type enhanced, 48.3 nCPM)
- FGF13: (cell type enhanced, 447.8 nCPM)
- TCF19: (cell type enhanced, 2.7 nCPM)
- KRT86: (cell type enhanced, 73.4 nCPM)
- APOL4: (cell type enhanced, 104.2 nCPM)
- IER3: (cell type enhanced, 94.1 nCPM)
- LPAR3: (cell type enhanced, 124.8 nCPM)
- TULP2: (cell type enhanced, 107.2 nCPM)
- SRP14 (signal recognition particle 14): (cell type enhanced, 2197.7 nCPM)
- RAD54L (RAD54 like): (group enriched, 488.7 nCPM)
- NR4A1: (cell type enhanced, 1029.1 nCPM)
- OPRK1: (cell type enhanced, 12.8 nCPM)
- SIX4: (cell type enhanced, 61.6 nCPM)
- GPRC5D: (cell type enhanced, 23.8 nCPM)
- FGF18: (cell type enhanced, 61.9 nCPM)
- ADM5: (cell type enhanced, 6.7 nCPM)
- CDKN2AIP: (cell type enhanced, 409.9 nCPM)
- SPTLC3: (cell type enhanced, 127.2 nCPM)
- H2BC9: (cell type enhanced, 18.0 nCPM)
- SCGB1D2: (cell type enhanced, 4582.6 nCPM)
- BHLHE40: (cell type enhanced, 593.9 nCPM)
- STX18: (cell type enhanced, 463.4 nCPM)
- S100A13: (cell type enhanced, 463.0 nCPM)
- FZD6: (cell type enhanced, 162.1 nCPM)
- DEPDC1B: (cell type enhanced, 85.5 nCPM)
- CLIP2: (cell type enhanced, 274.6 nCPM)
- ENSG00000283321: (cell type enhanced, 11.7 nCPM)
- CRYBB2: (cell type enhanced, 5.4 nCPM)
- KCNG3: (cell type enhanced, 170.3 nCPM)
- CDKL4: (cell type enhanced, 25.4 nCPM)
- SLC30A2: (cell type enhanced, 121.6 nCPM)
- DEFB1: (cell type enhanced, 482.5 nCPM)
- SLC6A12 (solute carrier family 6 member 12): (cell type enhanced, 18.7 nCPM)
- CXADR: (cell type enhanced, 393.9 nCPM)
- ADAMTS15: (cell type enhanced, 22.2 nCPM)
- TSPAN12: (cell type enhanced, 184.2 nCPM)
- STC1: (cell type enhanced, 286.1 nCPM)
- WWC1: (cell type enhanced, 949.9 nCPM)
- TWIST1: (cell type enhanced, 23.2 nCPM)
- GLYATL3: (cell type enhanced, 3.5 nCPM)
- USP43: (cell type enhanced, 163.0 nCPM)
- ADAM9: (cell type enhanced, 256.0 nCPM)
- SMAD7: (cell type enhanced, 81.7 nCPM)
- PLA2G4F: (cell type enhanced, 25.3 nCPM)
- CSRNP1: (cell type enhanced, 240.2 nCPM)
- CCN1: (cell type enhanced, 715.2 nCPM)
- RNASET2: (cell type enhanced, 720.9 nCPM)
- GCNT4 (glucosaminyl (N-acetyl) transferase 4): (cell type enhanced, 44.2 nCPM)
- SCNN1A: (cell type enhanced, 370.9 nCPM)
- SLC22A13: (cell type enhanced, 6.1 nCPM)
- VTCN1: (cell type enhanced, 239.7 nCPM)
- CLCF1: (cell type enhanced, 57.9 nCPM)
- GJD3: (cell type enhanced, 2.5 nCPM)
- ID3 (inhibitor of DNA binding 3): (cell type enhanced, 48.9 nCPM)
- PLEKHG4B: (cell type enhanced, 37.5 nCPM)
- RXFP1 (relaxin family peptide receptor 1): (group enriched, 364.6 nCPM)
- NR4A2: (cell type enhanced, 698.0 nCPM)
- DUSP4: (cell type enhanced, 204.1 nCPM)
- LRATD2: (cell type enhanced, 104.0 nCPM)
- LRRC41: (cell type enhanced, 986.1 nCPM)
- NDP: (cell type enhanced, 40.5 nCPM)
- ENSG00000249967: (cell type enhanced, 27.4 nCPM)
- ENSG00000256514: (cell type enhanced, 8.1 nCPM)
- JARID2 (jumonji and AT-rich interaction domain containing 2): (cell type enhanced, 1052.2 nCPM)
- HEY2: (cell type enhanced, 67.0 nCPM)
- ZXDB: (cell type enhanced, 20.3 nCPM)
- SLC26A2: (group enriched, 1205.4 nCPM)
- CYP26A1: (cell type enhanced, 30.7 nCPM)
- P3R3URF-PIK3R3: (group enriched, 177.3 nCPM)
- BAALC: (cell type enhanced, 93.8 nCPM)
- RNF122: (cell type enhanced, 62.6 nCPM)
- IL20RA: (cell type enhanced, 91.8 nCPM)
- TMPRSS9: (cell type enhanced, 30.8 nCPM)
- TMEM101: (group enriched, 777.2 nCPM)
- FAM53A: (cell type enhanced, 12.5 nCPM)
- HOMER2: (cell type enhanced, 278.6 nCPM)
- NCAPG2: (cell type enhanced, 65.7 nCPM)
- ESR1: (cell type enhanced, 449.7 nCPM)
- GADD45B: (cell type enhanced, 1493.3 nCPM)
- TUT7: (cell type enhanced, 612.2 nCPM)
- RIMKLB (ribosomal modification protein rimK like family member B): (group enriched, 1415.4 nCPM)
- IGSF11: (cell type enhanced, 198.6 nCPM)
- KIRREL2: (cell type enhanced, 15.4 nCPM)
- PAX8: (cell type enhanced, 781.4 nCPM)
- FSBP: (cell type enhanced, 2.1 nCPM)
- ISG20: (cell type enhanced, 298.4 nCPM)
- MTUS1: (cell type enhanced, 815.3 nCPM)
- KIF13B: (cell type enhanced, 555.3 nCPM)
- SLC25A44: (cell type enhanced, 87.9 nCPM)
- TXNDC16: (cell type enhanced, 350.1 nCPM)
- SH2D4B: (cell type enhanced, 13.5 nCPM)
- WNT7A: (cell type enhanced, 40.1 nCPM)
- ZNF320: (cell type enhanced, 69.7 nCPM)
- EN2: (cell type enhanced, 7.4 nCPM)
- SFI1: (cell type enhanced, 288.9 nCPM)
- NUAK2: (cell type enhanced, 98.0 nCPM)
- FAM110C: (cell type enhanced, 250.3 nCPM)
- NT5DC4: (cell type enhanced, 11.8 nCPM)
- NUP210L: (cell type enhanced, 82.8 nCPM)
- TAF4B: (cell type enhanced, 439.6 nCPM)
- HSPB8: (cell type enhanced, 264.2 nCPM)
- POU5F1B: (cell type enhanced, 2.6 nCPM)
- PEX11G: (cell type enhanced, 49.3 nCPM)
- CAMK1G (calcium/calmodulin dependent protein kinase IG): (cell type enhanced, 20.4 nCPM)
- SPDYA: (cell type enhanced, 209.7 nCPM)
- DUOX1: (cell type enhanced, 145.1 nCPM)
- RHEX: (cell type enhanced, 1014.0 nCPM)
- SLC7A2: (cell type enhanced, 257.0 nCPM)
- MATN4: (cell type enhanced, 4.3 nCPM)
- MYO10: (cell type enhanced, 973.4 nCPM)
- LURAP1: (cell type enhanced, 169.2 nCPM)
- MDFIC2: (cell type enhanced, 3.3 nCPM)
- LNX1: (cell type enhanced, 500.4 nCPM)
- RAB44: (cell type enhanced, 23.0 nCPM)
- TP53BP2 (tumor protein p53 binding protein 2): (cell type enhanced, 345.3 nCPM)
- LAMA5: (cell type enhanced, 103.6 nCPM)
- ACSL5: (cell type enhanced, 265.4 nCPM)
- CLDN3: (cell type enhanced, 1459.2 nCPM)
- MCOLN2 (mucolipin TRP cation channel 2): (cell type enhanced, 65.6 nCPM)
- AMIGO2: (cell type enhanced, 46.3 nCPM)
- GBA3: (cell type enhanced, 157.5 nCPM)
- IDO2: (group enriched, 316.5 nCPM)
- NFIL3: (cell type enhanced, 231.4 nCPM)
- CRISP3 (cysteine rich secretory protein 3): (cell type enhanced, 1305.2 nCPM)
- MSX1 (msh homeobox 1): (group enriched, 554.4 nCPM)
- EGR3: (cell type enhanced, 144.2 nCPM)
- ENSG00000288637: (cell type enhanced, 11.7 nCPM)
- PSORS1C2: (cell type enhanced, 2.5 nCPM)
- GMNN: (cell type enhanced, 312.7 nCPM)
- MT1H: (cell type enhanced, 3833.5 nCPM)
- CP: (cell type enhanced, 398.1 nCPM)
- POU5F1: (cell type enhanced, 21.7 nCPM)
- ADAMTS1: (cell type enhanced, 233.9 nCPM)
- POLR1F: (cell type enhanced, 182.0 nCPM)
- KCNC4: (cell type enhanced, 51.9 nCPM)
- SPRY3: (cell type enhanced, 125.8 nCPM)
- UGT2B7: (cell type enhanced, 1392.9 nCPM)
- HEY1: (cell type enhanced, 35.0 nCPM)
- C16orf96: (cell type enhanced, 17.6 nCPM)
- ALPG: (cell type enhanced, 1.2 nCPM)
- MACC1: (cell type enhanced, 741.0 nCPM)
- ENSG00000267952: (cell type enhanced, 4.3 nCPM)
- PMF1-BGLAP: (cell type enhanced, 6.1 nCPM)
- PIWIL2: (cell type enhanced, 26.1 nCPM)
- PRKX (protein kinase cAMP-dependent X-linked catalytic subunit): (cell type enhanced, 365.6 nCPM)
- SOX13 (SRY-box transcription factor 13): (cell type enhanced, 85.0 nCPM)
- PHEX: (cell type enhanced, 47.0 nCPM)
- ADAMTS8: (cell type enhanced, 29.9 nCPM)
- CCN4: (cell type enhanced, 10.1 nCPM)
- SLC45A4: (cell type enhanced, 368.9 nCPM)
- ALKAL2: (cell type enhanced, 68.5 nCPM)
- SPON1: (cell type enhanced, 161.5 nCPM)
- DENND2C: (cell type enhanced, 707.9 nCPM)
- CCN2: (cell type enhanced, 368.6 nCPM)
- GABRP: (cell type enhanced, 633.7 nCPM)
- CXCL1 (C-X-C motif chemokine ligand 1): (cell type enhanced, 370.0 nCPM)
- SIK3: (cell type enhanced, 2137.8 nCPM)
- S100A1: (cell type enhanced, 163.6 nCPM)
- FAM107A: (cell type enhanced, 104.9 nCPM)
- ENPP3: (cell type enhanced, 934.0 nCPM)
- EDN1: (cell type enhanced, 242.6 nCPM)
- ATF3: (cell type enhanced, 1837.3 nCPM)
- PTX3: (cell type enhanced, 37.7 nCPM)
- SLC3A1: (cell type enhanced, 152.0 nCPM)
- PTGS1: (cell type enhanced, 498.1 nCPM)
- EMILIN2: (cell type enhanced, 241.5 nCPM)
- YOD1: (cell type enhanced, 97.4 nCPM)
- POMGNT1: (cell type enhanced, 258.8 nCPM)
- MID1: (cell type enhanced, 496.8 nCPM)
- WFDC2: (cell type enhanced, 8103.5 nCPM)
- GBP2: (cell type enhanced, 316.1 nCPM)

Gene class: Elevated expression in Endometrial luminal cells (cell type)
